release of sequestered calcium ion into cytosol
Canis lupus familiaris, Gene Ontology annotations

The process in which calcium ions sequestered in the endoplasmic reticulum, Golgi apparatus or mitochondria are released into the cytosolic compartment.

Identifier: GO:0051209
Synonyms: cytosolic release of sequestered calcium ion (Ca2+); cytosolic release of stored calcium ion (Ca2+); release of stored calcium ion (Ca2+) into cytosol
Parent terms: is a calcium ion transmembrane import into cytosol
Child terms with annotated genes: calcium export from the mitochondrion (3); release of sequestered calcium ion into cytosol by endoplasmic reticulum (9)
Aspect: biological process
Evidence codes: IBA biological aspect of ancestor; IDA direct assay; IEA electronic annotation

Genes annotated directly (2):
- HTR2A (5-hydroxytryptamine receptor 2A): involved in, IDA PMID:15862800; IBA; IEA
- IBTK (inhibitor of Bruton tyrosine kinase): involved in, IBA

Genes annotated directly: involved in, IEA (18):
- CCL19 (C-C motif chemokine ligand 19)
- CCL21 (C-C motif chemokine ligand 21)
- CCR7 (C-C motif chemokine receptor 7)
- CHERP (calcium homeostasis endoplasmic reticulum protein)
- DDIT3 (DNA damage inducible transcript 3)
- ERO1A (endoplasmic reticulum oxidoreductase 1 alpha)
- GP9 (glycoprotein IX platelet)
- ITPR1 (inositol 1,4,5-trisphosphate receptor type 1)
- ITPR3 (inositol 1,4,5-trisphosphate receptor type 3)
- LCK (LCK proto-oncogene, Src family tyrosine kinase)
- PLCB1 (phospholipase C beta 1)
- PLCB3 (phospholipase C beta 3)
- PLCB4 (phospholipase C beta 4)
- PLCE1 (phospholipase C epsilon 1)
- PTPRC (protein tyrosine phosphatase receptor type C)
- RYR1 (ryanodine receptor 1)
- RYR2 (ryanodine receptor 2)
- TPCN2 (two pore segment channel 2)

Genes annotated directly: involved in, IBA; IEA (12):
- HTR2B (5-hydroxytryptamine receptor 2B)
- HTR2C (5-hydroxytryptamine receptor 2C)
- ITPR2 (inositol 1,4,5-trisphosphate receptor type 2)
- PKD2 (polycystin 2, transient receptor potential cation channel)
- PLCB2 (phospholipase C beta 2)
- PLCG1 (phospholipase C gamma 1)
- PLCG2 (phospholipase C gamma 2)
- PLCH1 (phospholipase C eta 1)
- PLCH2 (phospholipase C eta 2)
- PLCL1 (phospholipase C like 1 (inactive))
- PLCL2 (phospholipase C like 2)
- TRPM2 (transient receptor potential cation channel subfamily M member 2)

Further genes annotated to more specific terms (10):
CCL3 CCR5 GHITM HSF4 LETM1 RYR3 SLC8B1 TMEM38A TMEM38B TRDN
